microRNA set: metabolic process
Species: Homo sapiens
Database: miEAA, miRPathDB GO Biological process mature

microRNAs (187):
hsa-let-7a-3p hsa-let-7a-5p hsa-let-7b-3p hsa-let-7b-5p hsa-let-7c-5p hsa-let-7e-5p hsa-let-7f-1-3p hsa-let-7f-2-3p hsa-miR-1-3p hsa-miR-100-5p hsa-miR-101-3p hsa-miR-103a-3p hsa-miR-106a-5p hsa-miR-106b-3p hsa-miR-106b-5p hsa-miR-107 hsa-miR-10a-5p hsa-miR-10b-5p hsa-miR-1179 hsa-miR-1184 hsa-miR-1185-1-3p hsa-miR-1185-2-3p hsa-miR-1229-3p hsa-miR-1255a hsa-miR-1255b-5p
hsa-miR-125a-5p hsa-miR-125b-5p hsa-miR-126-3p hsa-miR-128-3p hsa-miR-1296-5p hsa-miR-130a-3p hsa-miR-130b-3p hsa-miR-138-5p hsa-miR-139-5p hsa-miR-140-5p hsa-miR-141-3p hsa-miR-143-3p hsa-miR-144-5p hsa-miR-145-5p hsa-miR-148a-3p hsa-miR-149-5p hsa-miR-152-3p hsa-miR-155-5p hsa-miR-15a-5p hsa-miR-15b-5p hsa-miR-17-3p hsa-miR-17-5p hsa-miR-181a-5p hsa-miR-181b-5p hsa-miR-181c-5p
hsa-miR-181d-5p hsa-miR-183-5p hsa-miR-185-5p hsa-miR-186-5p hsa-miR-18a-5p hsa-miR-193b-3p hsa-miR-195-5p hsa-miR-197-3p hsa-miR-199a-5p hsa-miR-199b-5p hsa-miR-19a-3p hsa-miR-19b-3p hsa-miR-200a-3p hsa-miR-200a-5p hsa-miR-200b-3p hsa-miR-200c-3p hsa-miR-203a-3p hsa-miR-205-5p hsa-miR-206 hsa-miR-20a-5p hsa-miR-21-5p hsa-miR-210-3p hsa-miR-212-3p hsa-miR-215-5p hsa-miR-218-5p
hsa-miR-22-3p hsa-miR-221-3p hsa-miR-222-3p hsa-miR-223-3p hsa-miR-23a-3p hsa-miR-23b-3p hsa-miR-24-3p hsa-miR-25-3p hsa-miR-26a-5p hsa-miR-27a-3p hsa-miR-27b-3p hsa-miR-296-3p hsa-miR-29a-3p hsa-miR-29b-3p hsa-miR-29c-3p hsa-miR-300 hsa-miR-301a-3p hsa-miR-301b-3p hsa-miR-302a-5p hsa-miR-3064-5p hsa-miR-30a-5p hsa-miR-30b-5p hsa-miR-30c-5p hsa-miR-30d-5p hsa-miR-30e-5p
hsa-miR-31-3p hsa-miR-31-5p hsa-miR-3158-5p hsa-miR-3191-5p hsa-miR-32-5p hsa-miR-3201 hsa-miR-320b hsa-miR-324-3p hsa-miR-324-5p hsa-miR-331-3p hsa-miR-339-3p hsa-miR-33a-5p hsa-miR-340-5p hsa-miR-342-3p hsa-miR-342-5p hsa-miR-34a-3p hsa-miR-34a-5p hsa-miR-34c-5p hsa-miR-361-5p hsa-miR-3611 hsa-miR-363-3p hsa-miR-367-3p hsa-miR-378a-3p hsa-miR-3925-3p hsa-miR-3973
hsa-miR-422a hsa-miR-423-3p hsa-miR-424-5p hsa-miR-425-5p hsa-miR-4262 hsa-miR-4278 hsa-miR-429 hsa-miR-4295 hsa-miR-4318 hsa-miR-4447 hsa-miR-4472 hsa-miR-451a hsa-miR-452-5p hsa-miR-454-3p hsa-miR-4712-5p hsa-miR-4720-3p hsa-miR-4791 hsa-miR-484 hsa-miR-488-5p hsa-miR-494-3p hsa-miR-497-5p hsa-miR-503-5p hsa-miR-505-5p hsa-miR-518a-3p hsa-miR-518c-3p
hsa-miR-518d-3p hsa-miR-541-5p hsa-miR-543 hsa-miR-548at-5p hsa-miR-548e-5p hsa-miR-561-3p hsa-miR-5681b hsa-miR-582-5p hsa-miR-6076 hsa-miR-615-3p hsa-miR-625-3p hsa-miR-646 hsa-miR-6504-5p hsa-miR-675-5p hsa-miR-6797-3p hsa-miR-6800-5p hsa-miR-6805-5p hsa-miR-6824-5p hsa-miR-6826-5p hsa-miR-6838-5p hsa-miR-6872-5p hsa-miR-6881-5p hsa-miR-744-5p hsa-miR-877-3p hsa-miR-892b
hsa-miR-9-5p hsa-miR-92a-1-5p hsa-miR-92a-2-5p hsa-miR-92a-3p hsa-miR-92b-3p hsa-miR-93-5p hsa-miR-935 hsa-miR-943 hsa-miR-96-5p hsa-miR-98-3p hsa-miR-98-5p hsa-miR-99a-5p
